Alport syndrome 2
Rattus norvegicus, Alliance of Genome Resources disease annotations

An Alport syndrome that has material basis in homozygous or compound heterozygous mutation in the COL4A3 or the COL4A4 gene, both of which map to chromosome 2q.

Identifier: DOID:0110033
Synonyms: Alport syndrome 2, autosomal recessive; Alport syndrome type 2; ATS2; autosomal recessive Alport syndrome
Parent terms: is a autosomal recessive disease; is a Alport syndrome
Evidence codes: IEA electronic annotation

Associated genes (3):
- Col4a3 (collagen type IV alpha 3 chain): implicated via orthology, IEA based on Col4a3 (Mmu)
- Col4a4 (collagen type IV alpha 4 chain): implicated via orthology, IEA based on COL4A4 (Hsa), Col4a4 (Mmu)
- Mpv17 (mitochondrial inner membrane protein MPV17): implicated via orthology, IEA based on Mpv17 (Mmu)
